dnmt1
Homo sapiens, Harmonizome dataset GeneRIF Biological Term Annotations

DNA (cytosine-5-)-methyltransferase 1. DNA (cytosine-5-)-methyltransferase 1 has a role in the establishment and regulation of tissue-specific patterns of methylated cytosine residues. Aberrant methylation patterns are associated with certain human tumors and developmental abnormalities. Two transcript variants encoding different isoforms have been found for this gene. [provided by RefSeq, Aug 2008] (NCBI Entrez Gene Database, 1786)

Set type: biological term
Association: gene-biological term associations from literature-supported statements describing functions of genes
Measurement: association by literature curation

Genes (105):
HLA-DRA, CTNNB1, AR, MAGEA1, WNT7A, MECP2, FLI1, HDAC1, KIR2DL4, EP300, PARP1, POU5F1, PTEN, TNF, DNMT3A, TNFRSF10B, CTSB, GLI1, CXCR4, DMAP1, TRDMT1, NANOG, RASSF1, NAA10, ESRRG,
BIRC5, CASP8, XIST, MBD4, HRAS, PRF1, HBE1, PTPN6, ALOX15, HNRNPD, BNIP3, MIR29B1, KAT5, MIR17, CXXC1, PROM1, SLC5A8, USP7, PHF20L1, PIK3CG, MIR126, SIRT1, ADAMTS9, CEBPA, HLCS,
NBN, CXCL12, CDKN2B, TET2, NOS3, VEGFA, UHRF1, SUV39H1, NR0B2, BTG2, MAP2K4, E2F1, MIR152, MBD2, MGMT, ZAP70, TP53, APC, HCRT, TET1, PPP2CA, MIR148A, CD70, ESR1, DNMT1,
SETD7, HLA-DQB1, SOCS3, KMT2A, IL6, SNCA, BRCA1, CST3, TGFB1, HBP1, CRYBG1, LAT, CBX5, MIR29B2, SP1, CDKN2A, DNMT3B, MIR21, CDKN1A, MIR185, MIR140, GADD45A, EHMT2, STAT3, PRKCZ,
TNFSF11, SMYD3, RGS10, HESX1, AKT1
